Organism: Mus musculus
Source: MSigDB 2026.2.Mm, GO biological process

Members (346):
Nae1, Asap1, Itpka, Ptprd, Pick1, Myo5b, Apoe, Etv5, Dnm3, Hip1r, Bhlhb9, Disc1, Sorbs1, Cdk5, Abl1, Zfp365, Dock4, Actb, Trim47, Cyfip2, Mapre3, Iqsec3, Ppp1r9a, Hspa8, Rtn4,
Ephb1, Lrp4, Iqgap1, Adam10, Rps6ka5, Dpysl2, Abi2, Marcks, Tanc1, Ntng2, Ssh1, Pcdh7, Stau2, Lgmn, Bcas2, Numbl, Abhd17a, Ntrk3, Cux2, Arhgap33, Rhog, Rtn4r, Cit, Dlg1, Ptk2b,
Arf4, Ephb2, Ngef, Grin3a, Pacsin1, Nptx1, Epha5, Rph3a, Zdhhc8, Fcgr2b, Cbln1, Dgkz, Snx27, Fgfr1, Neurl1a, Gdnf, Insyn1, Lrfn4, Dlg2, Palm, Lrrk2, Chrdl1, Lama1, Abl2, Rock2,
Prmt3, Grid2, Slc12a5, Ube3a, Frmpd4, Tiam1, Grin1, Cnksr2, Shank1, Syndig1, Lzts1, Acte1, Crkl, Ephb3, Gna13, Agrn, Dbnl, Cd44, Lrfn1, Fyn, Dvl1, Ghsr, Myh10, Slitrk3, Dgkb,
Ptpn1, Xlr3b, Pum2, Wnt7a, Dnaja3, Nrcam, Arhgap44, Dip2a, Pak3, Dlg3, Itsn1, Usp9x, Nrp1, Mfn2, Abi3bp, Cask, Epha7, Caprin1, Abi3, Zmynd8, App, Srgap3, Nsf, Ina, Lrp8,
Cdh2, Cttn, C1ql2, Actn2, Efna1, Ncan, Cdk5r1, Wasl, Ube2m, Adgrl3, Psen1, Srcin1, Ckap5, Taok2, Musk, Nrxn3, Grin2b, Eef1a2, Kalrn, Nptxr, Vhl, Magi2, Ube3b, Trem2, Glrb,
Rheb, Ctnnd2, Ophn1, Pafah1b1, Arhgap12, Arhgap39, Tmem108, Crmp1, Asic2, Gphn, Zfp804a, Dtnbp1, Ptprs, Samd4, Caskin1, Zdhhc15, Dag1, Actr3, Map1b, Grid1, Senp1, Crk, Cntnap2, Syngap1, Adgrb1,
Hdac6, Sema3f, Nedd8, Dcx, Dclk1, Enah, Ror2, Nf1, Wnt5a, Chrnb1, Frrs1l, Itgb1, Nrxn1, Rac1, Rbmx, Mark1, Nlgn1, S1pr2, Ptprf, Csmd2, Cntnap1, Rapsn, Ppp1r9b, Ins1, Lrrc4,
Shisa7, Sigmar1, Baiap2, Lhfpl4, Sema4c, Grip2, Numb, Dact1, Stk38, Dock7, Cadm1, Eef2k, Rapgef4, Elmo1, Rer1, Mink1, Arhgef7, Hnrnpm, Chrna7, Nrxn2, Opa1, Il1rap, Ints6, Ptn, Kif2c,
Vps35, Slc30a1, Septin7, Cpne6, Kif1a, Gabrb3, Pten, Tanc2, Actn4, Cpeb3, Prickle2, Iqsec2, Slc7a11, Shisa6, Arhgap32, Sh3gl2, Lamc1, Dock1, Arhgef9, Mark2, Dbn1, Lzts3, Elmo2, Git1, Prnp,
Nefl, Xlr4a, Caprin2, Arf1, Reln, Itgb3, Grm5, Lrrtm1, Prickle1, Fzd9, Arf6, Xlr4b, Erbb4, Afdn, Igf1r, Lrrtm4, Carmil3, Smad3, Dock10, Cc2d1a, Asic1, Plppr4, Nedd9, C1ql3, Tsc2,
Mesd, Abhd17b, Insr, Lrrc4b, Nckipsd, Arhgef15, Cdkl5, Dlg4, Lrfn2, Nlgn3, Htr1a, Cript, Myo9a, Stk38l, Mtmr2, Shank3, Dhx36, Farp1, Ezr, Lrrtm2, Abhd17c, Cfl1, Ppfia2, Itga3, Rac3,
Nefh, Zdhhc2, Homer1, Htr4, Nlgn2, Camk2b, Psen2, Il1rapl1, Sorbs2, Mpp2, Cdc42, Akt1, Colq, Gap43, Fam107a, Actbl2, Lama5, Flrt2, Actg1, Dlgap1, Arc, Epha4, Nrp2, Ppfia1, Actr2,
Sipa1l1, Mfn1, Zdhhc12, Nectin3, Wasf2, Actn1, Chmp2b, Dlg5, Arhgap22, Ins2, Sptbn2, Nos1ap, Ghrl, Gria2, Pdlim5, Dnm1l, Psd, Shank2, Grin2a, Lamb1, Lats1

Gene list: GOBP_POSTSYNAPSE_ORGANIZATION
postsynapse organization
Exact source: GO:0099173
